Phenotype: abnormal aortic sac morphology
Species: Mus musculus
Database: Mouse Genome Informatics, Mammalian Phenotype annotations of single-gene genotypes
Description: any structural abnormality of the dilated structure that is lined by endothelial cells and located at the arterial pole of the heart just above (distal to) the truncus arteriosus in mammalian embryos; it is the primordial vascular channel from which the aortic arches (and eventually the dorsal aortae) arise; the aortic sac is homologous to the ventral aorta of gill-bearing vertebrates
Identifier: MP:0012510
Parent terms: is a abnormal cardiovascular development
Child terms with annotated genes: dilated aortic sac (4)

Genes whose perturbation gives this phenotype (2):
- Kcnh2 (potassium voltage-gated channel, subfamily H (eag-related), member 2): Kcnh2<tm1.1Hjd>/Kcnh2<tm1.1Hjd> PMID:18948620
- Ovol2 (ovo like zinc finger 2): Ovol2<tm1Sito>/Ovol2<tm1Sito> PMID:17573777

Further genes annotated to more specific terms (3):
- Ccm2 (cerebral cavernous malformation 2)
- Gng5 (G protein subunit gamma 5)
- Hand2 (heart and neural crest derivatives expressed 2)
